Organism: Homo sapiens
Source: Harmonizome dataset TISSUES Text-mining Tissue Protein Expression Evidence Scores
Set type: tissue
Association: protein-tissue associations from automated text-mining of biomedical literature
Measurement: association by text-mining

Genes (22):
SYNE3 POLR2A PIGY KRT9 TUBA1A CDC42 HSP90AA1 CSN2 EZR PAX6 TGFB2 USP9X MAP2 RAC3 RAC1 ALB ACTB GAPDH ACTG1 TNFRSF14 MGAM ACP3

Gene list: pseudopodium
A temporary cytoplasmic extrusion by means of which an ameba or other ameboid organism or cell moves about or engulfs food. (BRENDA Tissue and Enzyme Source Ontology, BTO_0002610)
